arthrogryposis multiplex congenita-5
Drosophila melanogaster, Alliance of Genome Resources disease annotations

An arthrogryposis multiplex congenita that has material basis in homozygous or compound heterozygous mutation in the TOR1A gene on chromosome 9q34.

Identifier: DOID:0080981
Synonyms: AMC5
Parent terms: is a arthrogryposis multiplex congenita
Evidence codes: IEA electronic annotation

Associated genes (1):
- Torsin (torsin): implicated via orthology, IEA based on TOR1A (Hsa)
